SPB1
Saccharomyces cerevisiae, YeastEnrichr library PPI Hubs BioGRID 2018

Set type: interaction partners of the named gene

Genes (54):
CCR4, CIC1, CLA4, DBP10, DHH1, DIA2, EBP2, ESA1, EST1, FPR3, FPR4, GIS2, GLC7, HRK1, HTA2, LOC1, MAK21, MPT5, NOC2, NOC3, NOC4, NOG1, NOP1, NOP12, NOP13,
NOP15, NOP53, NOP58, NOP7, NSA1, NUG1, PAB1, PRP43, PUF3, RIX1, RLP7, RPC82, RPF1, RPF2, RPL16A, RPL25, RPL5, RRP14, RRP17, SBP1, SGV1, SPB1, SPB4, STE20, TIF6,
ULP2, URB1, URB2, YCK2
